# TG(14:0/20:2n6/22:0)

Organism: Homo sapiens
Source: Harmonizome dataset HMDB Metabolites of Enzymes
Set type: metabolite
Association: protein-metabolite associations by manual literature curation
Measurement: association by literature curation

Genes (34):
APOA1 APOA4 APOA5 APOB APOC3 APOE CD36 CEL CES1 CETP CPT1A CPT1B CPT2 DGAT1 DGAT2 LIPA LIPC LIPE LIPF LIPG LPL MGLL MOGAT1 MOGAT2 MOGAT3
MTTP P4HB PLB1 PNLIP PNLIPRP1 PNLIPRP2 PNPLA3 PNPLA4 SLC27A1

Link: http://www.hmdb.ca/metabolites/HMDB42576
